Gene set: Ganglioside GT3 (d18:1/16:0)
Species: Homo sapiens
Database: Harmonizome dataset HMDB Metabolites of Enzymes
Link: http://www.hmdb.ca/metabolites/HMDB12069
Set type: metabolite
Association: protein-metabolite associations by manual literature curation
Measurement: association by literature curation

Genes (39):
B3GNT5, GBA2, PIGV, CD1C, PIGN, PIGF, PIGH, PIGK, GBGT1, CD1D, CPTP, PIGP, PIGY, PIGW, CD1E, PIGT, GLTPD2, PIGQ, PIGO, PLEKHA8, PIGX, PIGS, PIGA, PIGB, PIGZ,
CD1B, PIGU, GPAA1, GLTP, PLEKHA8P1, PIGC, PIGM, B3GALT5, PIGG, GM2A, CD1A, LBP, NPC2, PIGL
